# MAGI2-AS3 (MAGI2 antisense RNA 3)

Organism: Homo sapiens
Source: LncTarD

Positively regulated targets (9):
- ACY1 (aminoacylase 1): Clear cell renal cell carcinoma, transcriptional regulation, tumorigenesis(-);angiogenesis(-); PMID 34002044
- CFAP45 (cilia and flagella associated protein 45): Urinary bladder cancer, ceRNA(miR-15b-5p), cell proliferation(+);cell migration(+);cell invasion(+); PMID 30442369
- FAS (Fas cell surface death receptor): Breast cancer, cell growth(-); PMID 29679339
- FASLG (Fas ligand): Breast cancer, cell growth(-); PMID 29679339
- PTEN (phosphatase and tensin homolog): Non-small cell lung cancer, ceRNA(miR-23a-3p), cell proliferation(+);cell invasion(+);cell viability(+); PMID 31539127
- RECK (reversion inducing cysteine rich protein with kazal motifs): Non-small cell lung cancer, ceRNA(miR-25), cell migration(-);cell invasion(-); PMID 32138716
- SMG1 (SMG1 nonsense mediated mRNA decay associated PI3K related kinase): Hepatocellular carcinoma, ceRNA(miR-374b-5p), cell proliferation(+);cell migration(+);apoptosis process(-); PMID 30924168
- SOCS1 (suppressor of cytokine signaling 1): Non-small cell lung cancer, ceRNA(miR-155), cell proliferation(+); PMID 31910343
- ZEB1 (zinc finger E-box binding homeobox 1): Gastric cancer, ceRNA(miR-141), cell invasion(+);cell migration(+);epithelial to mesenchymal transition(+); Gastric cancer, ceRNA(miR-200a), cell invasion(+);cell migration(+);epithelial to mesenchymal transition(+); PMID 31837602

Negatively regulated targets (2):
- HEY1 (hes related family bHLH transcription factor with YRPW motif 1): Clear cell renal cell carcinoma, interact with protein, tumorigenesis(-);angiogenesis(-); PMID 34002044
- LRIG1 (leucine rich repeats and immunoglobulin like domains 1): Acute myeloid leukemia, DNA demethylation, self-renewal(-); PMID 32174258
